# PMC7310509-12935 2020 1351 MOESM1 ESM.xlsx-down-regulated-Down-regulated

Organism: Homo sapiens
Source: Enrichr library Rummagene signatures
Set type: gene sets mined from supplementary tables of open-access papers
Resource: https://rummagene.com/

Labelled down (100):
- APOH (apolipoprotein H)
- ASPG (asparaginase)
- CA6 (carbonic anhydrase 6)
- CEL (carboxyl ester lipase)
- CLPS (colipase)
- COL9A3 (collagen type IX alpha 3 chain)
- COX7B2 (cytochrome c oxidase subunit 7B2)
- CPA1 (carboxypeptidase A1)
- CPA2 (carboxypeptidase A2)
- CSN2 (casein beta)
- CT45A1 (cancer/testis antigen family 45 member A1)
- CT45A10 (cancer/testis antigen family 45 member A10)
- CT45A2 (cancer/testis antigen family 45 member A2)
- CT45A3 (cancer/testis antigen family 45 member A3)
- CT45A5 (cancer/testis antigen family 45 member A5)
- CT45A6 (cancer/testis antigen family 45 member A6)
- CT45A7 (cancer/testis antigen family 45 member A7)
- CT45A8 (cancer/testis antigen family 45 member A8)
- CT45A9 (cancer/testis antigen family 45 member A9)
- CTAG1A (cancer/testis antigen 1A)
- CTAG1B (cancer/testis antigen 1B)
- CTRB1 (chymotrypsinogen B1)
- CTRB2 (chymotrypsinogen B2)
- DLX3 (distal-less homeobox 3)
- DPPA2 (developmental pluripotency associated 2)
- ERBB2 (erb-b2 receptor tyrosine kinase 2)
- FGA (fibrinogen alpha chain)
- FGB (fibrinogen beta chain)
- FGG (fibrinogen gamma chain)
- FMR1NB (FMR1 neighbor)
- GABRA3 (gamma-aminobutyric acid type A receptor subunit alpha3)
- GFY (golgi associated olfactory signaling regulator)
- GNG4 (G protein subunit gamma 4)
- GRB7 (growth factor receptor bound protein 7)
- HOXD13 (homeobox D13)
- HS3ST6 (heparan sulfate-glucosamine 3-sulfotransferase 6)
- IL36A (interleukin 36 alpha)
- ITIH2 (inter-alpha-trypsin inhibitor heavy chain 2)
- KRT24 (keratin 24)
- KRT5 (keratin 5)
- KRTAP1-1 (keratin associated protein 1-1)
- KRTAP1-3 (keratin associated protein 1-3)
- KRTAP1-4 (keratin associated protein 1-4)
- KRTAP1-5 (keratin associated protein 1-5)
- KRTAP3-1 (keratin associated protein 3-1)
- KRTAP3-3 (keratin associated protein 3-3)
- KRTAP9-2 (keratin associated protein 9-2)
- KRTAP9-3 (keratin associated protein 9-3)
- KRTAP9-4 (keratin associated protein 9-4)
- KRTAP9-6 (keratin associated protein 9-6)
- KRTAP9-7 (keratin associated protein 9-7)
- KRTAP9-8 (keratin associated protein 9-8)
- KRTAP9-9 (keratin associated protein 9-9)
- LIN28B (lin-28 RNA binding posttranscriptional regulator B)
- LY6G6C (lymphocyte antigen 6 family member G6C)
- MAGEA1 (MAGE family member A1)
- MAGEA10 (MAGE family member A10)
- MAGEA11 (MAGE family member A11)
- MAGEA12 (MAGE family member A12)
- MAGEA2 (MAGE family member A2)
- MAGEA2B (MAGE family member A2B)
- MAGEA3 (MAGE family member A3)
- MAGEA4 (MAGE family member A4)
- MAGEA6 (MAGE family member A6)
- MAGEA8 (MAGE family member A8)
- MAGEA9 (MAGE family member A9)
- MAGEA9B (MAGE family member A9B)
- MAGEC2 (MAGE family member C2)
- MIEN1 (migration and invasion enhancer 1)
- MUC15 (mucin 15, cell surface associated)
- NKX2-1 (NK2 homeobox 1)
- NOTUM (notum, palmitoleoyl-protein carboxylesterase)
- NTS (neurotensin)
- PAH (phenylalanine hydroxylase)
- PASD1 (PAS domain containing repressor 1)
- PGAP3 (post-GPI attachment to proteins phospholipase 3)
- PKP1 (plakophilin 1)
- PLA2G1B (phospholipase A2 group IB)
- PNMA6E (PNMA family member 6E)
- PNMA6F (PNMA family member 6F)
- PNMT (phenylethanolamine N-methyltransferase)
- PRR36 (proline rich 36)
- PRSS1 (serine protease 1)
- PRSS2 (serine protease 2)
- PRSS3 (serine protease 3)
- PRSS3P2 (PRSS3 pseudogene 2)
- RNF225 (ring finger protein 225)
- SERPINB11 (serpin family B member 11)
- SLC38A3 (solute carrier family 38 member 3)
- SP9 (Sp9 transcription factor)
- SRY (sex determining region Y)
- TMPRSS11A (transmembrane serine protease 11A)
- TMPRSS11E (transmembrane serine protease 11E)
- TMPRSS13 (transmembrane serine protease 13)
- TPTE (transmembrane phosphatase with tensin homology)
- TPTE2 (transmembrane phosphoinositide 3-phosphatase and tensin homolog 2)
- TUBA3C (tubulin alpha 3c)
- TUBA3D (tubulin alpha 3d)
- VTN (vitronectin)
- ZNF750 (zinc finger protein 750)

Study: PMC7310509
